glycine secretion, neurotransmission
Mus musculus, Gene Ontology annotations

The controlled release of glycine by a cell, in which glycine acts as a neurotransmitter.

Identifier: GO:0061537
Parent terms: is a neurotransmitter secretion; is a glycine secretion; part of synaptic transmission, glycinergic
Aspect: biological process
Evidence codes: IMP mutant phenotype

Genes annotated directly (1):
- Slc6a9 (solute carrier family 6 (neurotransmitter transporter, glycine), member 9): acts upstream of or within, IMP PMID:22988142
